Set: Cavernous lymphangioma
Species: Homo sapiens
Database: Enrichr library Rare Diseases GeneRIF Gene Lists
Set type: genes associated with a disease
Resource: https://www.ncbi.nlm.nih.gov/gene/about-generif

Genes (9):
- FLT4 (fms related receptor tyrosine kinase 4)
- KDR (kinase insert domain receptor)
- PECAM1 (platelet and endothelial cell adhesion molecule 1)
- PIK3CA (phosphatidylinositol-4,5-bisphosphate 3-kinase catalytic subunit alpha)
- PROX1 (prospero homeobox 1)
- PTPN11 (protein tyrosine phosphatase non-receptor type 11)
- SERPINE1 (serpin family E member 1)
- VEGFC (vascular endothelial growth factor C)
- WT1 (WT1 transcription factor)
